# regulation of DNA repair

Organism: Danio rerio
Source: Gene Ontology annotations
Aspect: biological process
Evidence codes: IBA biological aspect of ancestor; IEA electronic annotation; ISS sequence or structural similarity

Any process that modulates the frequency, rate or extent of DNA repair.

Genes annotated directly (6):
- whr1 (winged helix repair factor 1): involved in, IBA
- si:ch73-71d17.2 (si:ch73-71d17.2): involved in, IBA
- pargl (poly (ADP-ribose) glycohydrolase, like): involved in, IEA; IBA
- radx (RPA1 related single stranded DNA binding protein): involved in, IBA
- bkgd (beta-keto-L-gulonate decarboxylase): involved in, ISS
- parga (poly (ADP-ribose) glycohydrolase a): involved in, IEA; IBA

Further genes annotated to more specific terms (35):
abraxas1 actl6a actr2a actr2b babam1 babam2 cgasa dek fam168a firrm hdgfl2 helb klhl15 kmt5b mrnip parpbp pias4a polq ppp4r3a rnf168 rnf169 rnf8 rtel1 shld2 si:ch211-127m7.2
skp2 slf1 spire1a spire2 terf2ip tex15 tp53 tp53bp1 uimc1 wdr48b

Identifier: GO:0006282
Parent terms: is a regulation of DNA metabolic process; is a regulation of cellular response to stress
Regulates: regulates DNA repair
Child terms with annotated genes: negative regulation of DNA repair (9); positive regulation of DNA repair (19); regulation of base-excision repair (1); regulation of double-strand break repair (28)
